pyruvate kinase complex
Mus musculus, Gene Ontology annotations

A protein complex which is capable of pyruvate kinase activity.

Identifier: GO:1902912
Parent terms: is a transferase complex, transferring phosphorus-containing groups
Aspect: cellular component
Evidence codes: ISO sequence orthology

Genes annotated directly (2):
- Pklr (pyruvate kinase liver and red blood cell): part of, ISO
- Pkm (pyruvate kinase, muscle): part of, ISO
